Gene set: H3K27me3_CD4+ CD25- CD45RO+ Memory Primary Cells
Species: Homo sapiens
Database: Harmonizome dataset Roadmap Epigenomics Histone Modification Site Profiles
Set type: histone modification site profile
Association: gene-histone modification site profile associations by modification of histone near gene in cell or tissue
Measurement: histone DNA-binding by ChIP-seq

Genes (476):
A4GALT, ACAN, ADAM11, ADAMTS1, ADAMTS12, ADAMTS19, ADORA2B, AGBL4, AIF1L, AKAIN1, AKNAD1, ALDH2, AMER3, AMOTL2, AMPH, ANKK1, APLN, ARFGEF3, ARHGAP8, ARHGEF12, ARHGEF28, ARL5C, ART1, ASAP2, ASIC1,
ATP1A2, B3GAT2, B4GALNT2, BAMBI, BAZ2B, BDKRB2, BEAN1, BHLHE22, BHLHE23, BMP2, BSN, BSN-DT, BSND, C10orf55, C1QTNF4, C3orf70, C6orf132, CACNA1B, CALB2, CAMSAP3, CAP2, CASC15, CASKIN1, CAV2, CAVIN1,
CBX2, CCBE1, CCDC149, CCDC181, CCDC185, CCDC39, CCDC63, CCN2, CCR10, CD300LG, CD302, CD70, CEMIP, CFAP46, CFTR, CGNL1, CHDH, CHN1, CHRD, CHRM4, CHRNA4, CHRNB2, CHST6, CIMIP2C, CIMIP4,
CLDN7, CLEC11A, CLEC6A, CLRN1, CLUL1, CNRIP1, CNTN2, CNTNAP1, COL16A1, COL18A1, COL5A2, COL6A5, COL9A3, COXFA4L2, CPA3, CPB2, CPN1, CRAMP1, CREB3L1, CTTNBP2NL, CYP4F8, CYRIA, DACT1, DAPL1, DCHS2,
DENND5B, DIRAS1, DLL3, DMGDH, DNAH11, DNTT, DOK5, DPF3, DPPA4, DRD2, DSP, DUSP15, DYNC1I1, EBI3, EDARADD, EGFEM1P, ELOVL4, ELSPBP1, EPHA6, EPHB4, EPN3, EPO, EPPIN, EPPIN-WFDC6, ERICH5,
ESRRG, EVC2, FADS6, FAM124A, FAP, FBN2, FBXL7, FBXO17, FERMT1, FILIP1, FKBP9, FMNL2, FMO2, FMO6P, FNDC1, FNDC5, FOXA3, FREM3, G0S2, GABRA2, GALNT3, GALNT8, GDAP1L1, GFPT2, GFRA4,
GHR, GLIPR1L1, GLIS3, GLYATL1, GNA14, GNG4, GOLM1, GPM6B, GPR156, GRB7, GRHL3, GRIK2, GRIN2D, GRIN3B, GRM3, GSX2, GUCY1A2, GXYLT2, GYS2, HAP1, HAS2, HCN2, HCRTR1, HDGFL3, HECW1,
HES2, HES7, HMSD, HR, IGF2BP1, IGSF9, IL20, IL6, ILDR1, INAVA, IQGAP3, IRF8, ITGBL1, JAM3, JDP2, JHY, JPH4, KBTBD11, KCNB2, KCNE3, KCNJ2, KCNK12, KCNS1, KCTD14, KIAA1755,
KIRREL3, KLF4, KLHL13, KLHL35, KLK13, KLRD1, KRT10, KRTAP5-5, LAMA5, LGI2, LGMN, LGR6, LINC00092, LINC01558, LIPG, LMO1, LOC100129620, LOC148709, LOC283299, LOC286189, LOC389332, LOC643623, LOC649133, LOXL2, LPA,
LRRC2, LRRN1, LRRN2, LRRN4, LRRTM3, LTBR, LY6H, LYPD5, LYPD6, MACF1, MAL2, MALL, MAP7D2, MAPK8IP2, MARCHF1, MC5R, MCTP1, MEGF11, MFSD2B, MICU3, MIR424, MIR4427, MIR4752, MIR503, MIR5095,
MIR548AA2, MIXL1, MMP13, MMP28, MPP3, MPPED2, MSC, MT1M, MYH11, MYO1E, MYO5C, MYOF, NALF1, NBL1, NCCRP1, NCS1, NDNF, NDST3, NECAB1, NEDD4L, NFASC, NHSL3, NKAIN2, NKD2, NMBR,
NMNAT2, NOTUM, NOXO1, NPAS1, NPAS2, NPFFR1, NPHS2, NPPC, NSUN7, NXPH1, NXPH3, OPCML, OR10A3, OR10A5, OR10A6, OR10T2, OR2D2, OR2F2, OR4K1, OR52D1, OR52K2, OR52N5, OR5B17, OR5B3, OR6C4,
OR6C6, OR7G3, OR8A1, OR8B12, OSMR, OTOL1, P2RY6, PACSIN3, PANX2, PAQR5, PAX1, PCDH17, PCDHAC2, PCDHB3, PCDHGC4, PCP4L1, PDLIM1, PEX5L, PGAP4, PIP, PITX3, PKP1, PLAC4, PLAC9, PLAU,
PLD5, PLPPR4, PLXDC2, PPARG, PPP1R1A, PPP1R1B, PPP1R42, PRELP, PRKCG, PRKD1, PROSER2, PRR16, PRSS35, PSKH2, PTGR1, PTH2R, PTMS, PTPN3, PTPRB, PTPRD, PTPRU, PTPRZ1, PTX3, PXDC1, PYDC1,
QRFPR, RAB3IL1, RANBP17, RBMS1, RDH13, RFX2, RHBDF1, RIC3, RIMKLA, RIPPLY2, RMST, RNF180, ROR2, RRAD, RTKN, RTN4RL1, RYR3, S100A12, SACS, SALL2, SCARA3, SCARA5, SCGB1D1, SCRT2, SDC3,
SELENOV, SEMA3F, SERP2, SERTAD4-AS1, SGK1, SH3BGRL2, SH3BP4, SH3RF3, SHANK3, SHISA8, SIGLECL1, SLC15A1, SLC17A8, SLC1A3, SLC22A17, SLC22A3, SLC25A48, SLC35G2, SLC44A3, SLC44A5, SLC47A1, SLC4A3, SLITRK3, SMIM10, SMTNL2,
SNCA, SNORD113-5, SNORD114-23, SNTG2, SNX22, SOX14, SOX9, SPATA42, SPATS1, SPECC1, SPIRE2, SPRR2G, SPRY2, SPTSSB, SRD5A2, SRGAP1, SST, SSTR2, STK32A, STK32B, STXBP5L, SULT4A1, SV2C, SYDE1, SYT6,
TAAR2, TAS2R39, TCP11, TENT5B, TEX19, THSD7A, TLL2, TMC5, TMCO5A, TMEFF1, TMEM114, TMEM145, TMEM163, TMEM176B, TMEM196, TMEM200C, TMEM235, TMEM51, TMEM51-AS1, TMEM74, TMPRSS11BNL, TNFRSF11B, TPD52L1, TRPM6, TSPEAR,
TTLL6, TTLL7, TTLL9, UCHL1, UGT1A8, UGT3A2, VAX2, VENTX, VGLL3, VWA1, VWA3B, VWA5B2, WDFY3, WDFY3-AS2, WNK2, WNT11, YBX2, ZBTB8B, ZDHHC1, ZEB2, ZFYVE9, ZNF358, ZNF595, ZNF660, ZNF804A,
ZYG11A
